GO term: histidine ammonia-lyase activity
Species: Sus scrofa
Database: Gene Ontology annotations
Description: Catalysis of the reaction: L-histidine = trans-urocanate + NH4+.
Identifier: GO:0004397
Parent terms: is a ammonia-lyase activity
Aspect: molecular function
Evidence codes: IBA biological aspect of ancestor; IEA electronic annotation

Genes annotated directly (1):
- HAL (histidine ammonia-lyase): enables, IEA; IBA
